Organism: Mus musculus
Source: CellMarker 2.0
Tissue: Adipose tissue
Condition: normal

Marker genes (21):
- Pnpla2 (patatin-like phospholipase domain containing 2): experiment (PMID 32992037)
- Cebob: experiment (PMID 32286228)
- Kng1 (kininogen 1): experiment (PMID 32286228)
- Plin1 (perilipin 1): experiment (PMID 35027768)
- Agt (angiotensinogen): experiment (PMID 32286228)
- Cidec (cell death-inducing DFFA-like effector c): experiment (PMID 35027768)
- Cxcl12 (C-X-C motif chemokine ligand 12): experiment (PMID 32286228)
- Esm1 (endothelial cell-specific molecule 1): experiment (PMID 32286228)
- Lpl (lipoprotein lipase): experiment (PMID 32286228)
- Lepr (leptin receptor): experiment (PMID 32286228)
- Gdpd2 (glycerophosphodiester phosphodiesterase domain containing 2): experiment (PMID 32286228)
- Il1rn (interleukin 1 receptor antagonist): experiment (PMID 32286228)
- FABP-4: experiment (PMID 34403503)
- Adipoq (adiponectin, C1Q and collagen domain containing): experiment (PMID 32286228, 32992037, 35027768)
- Dgat2 (diacylglycerol O-acyltransferase 2): experiment (PMID 35027768)
- Lep (leptin): experiment (PMID 35027768)
- Kng2 (kininogen 2): experiment (PMID 32286228)
- Cebba: experiment (PMID 32286228)
- Fabp4 (fatty acid binding protein 4, adipocyte): experiment (PMID 32992037)
- Serpina3g (serine (or cysteine) peptidase inhibitor, clade A, member 3G): experiment (PMID 32286228)
- Pparg (peroxisome proliferator activated receptor gamma): experiment (PMID 32286228)

Cell type: Adipocyte, Adipose tissue
Cell Ontology: CL:0000136
Papers: Single cell transcriptomics identifies a unique adipose lineage cell population that regulates bone marrow environment. eLife 2020 (PMID 32286228) | Adipocytes fail to maintain cellular identity during obesity due to reduced PPARγ activity and elevated TGFβ-SMAD signaling. Molecular metabolism 2020 (PMID 32992037) | IL-20 is involved in obesity by modulation of adipogenesis and macrophage dysregulation. Immunology 2021 (PMID 34403503) | Identification of a regulatory pathway inhibiting adipogenesis via RSPO2. Nature metabolism 2022 (PMID 35027768)
